# MP_INCREASED_SPINAL_CORD_SIZE

Organism: Mus musculus
Source: MSigDB 2026.2.Mm, Mammalian Phenotype Ontology

larger appearance of the spinal cord

Members (5):
- Ambra1 (autophagy/beclin 1 regulator 1)
- Fkbp8 (FK506 binding protein 8)
- Gdf11 (growth differentiation factor 11)
- Hoxb13 (homeobox B13)
- Psap (prosaposin)

Exact source: MP:0002809
